Organism: Homo sapiens
Source: HumanCyc, ConsensusPathDB

Genes (2):
GSR GLRX

Pathway: glutathione redox reactions II
